# l_3_mbt

Organism: Drosophila melanogaster
Source: ChIP-Atlas target genes
Method: ChIP-seq peaks within 1 kb of the transcription start site, averaged over public experiments; at most 1,000 genes are listed

Genes ranked by mean peak score (1000):
ORY, CG6791, tws, superdeath, Alg13, nudC, CG9674, CG6966, Regnase-1, bai, Ythdf, Iswi, CG33672, Mvk, ro, T48, DNAlig3, Galphai, Uck, CG34290, tun, CG8249, Tpst, CG46311, dachs,
CheA29a, Pomp, mRpL13, CG10602, CG13949, sgll, CG2993, CG8861, nemy, E(Pc), Adsl, Tlk, Rala, Lac, CheB93b, CG6428, Alg3, CG6073, CG34130, BTBD9, Atg8a, Rubicon, Hml, goe, N,
TER94, lace, RpL23A, Dlg5, CG4970, Galphaq, CG45086, CG14762, CG34253, Abl, PhKgamma, Socs36E, CG17681, Galk, CG5068, vas, solo, TfIIS, MCU, CG9902, cib, Ugt316A1, Sfxn2, RabGGTa, unc-5,
CG8728, CG30380, CG30379, CG7692, RpS28a, Mgat2, Axn, CG11007, WASp, Sar1, wake, loco, SERCA, ctp, CG6195, CG31220, RpL30, dco, CG6465, promL, Tm1, Pez, Cpr, Shawn, Dpm3,
InR, Vps53, Psf2, CG31798, CG17544, snRNP-U1-70K, Flo1, CG30466, Fdh, CG4596, Atox1, CG8204, Snap24, CG8478, tzn, CG3698, ec, Ufd1, NaPi-III, Mpcp2, CG43246, Hydr1, CG18659, CG14990, pico,
Nup205, THADA, Hers, l(3)psg2, nej, Ulp1, Klp98A, H, Hacd2, chn, P5cr-2, CG5823, CG12986, CG31279, Tsp42Ee, Tsp42Ed, Ziz, Obp28a, wgn, alt, CG7655, UQCR-Q, Top2, CG10026, shot,
egl, CG13560, CG11050, Atpalpha, aqz, vls, bwa, smash, ush, CG15715, MFS3, CG4293, Appl, CG6621, Mapmodulin, jumu, Fam92, pan, alc, CG8788, CG44286, RpL23, CG13531, TpnC73F, Pop5,
CG42354, cno, strat, mtsh, Ptpmeg2, CG5674, LanB2, RpS15, CG4927, p53, Syx6, Snp, CG9084, CG13501, smg, Rif1, CG5087, RpS11, CG42340, CG3918, Osbp, CG1354, CG33170, CG33169, prage,
Adar, Vha55, Snx3, galectin, fs(1)N, DAAM, sp3, CSN6, CG34355, CrebB, Sxl, htk, Unc-115a, CG7506, Syngr, CG30484, CG2017, CG18528, bcd, Rtnl1, Sap-r, Mfe2, mRpL1, CG9626, alph,
CG31041, Agpat1, csw, PolI, CG12054, ATPsynC, Rab26, Pc, trx, CG42788, Men-b, CG6051, CG5273, eIF4E1, Aldh-III, cindr, CG3626, CG13896, CG13306, alpha-Catr, CG16787, CG2924, Myd88, Lk6, CheB93a,
CG2059, CG1677, RpL22, DIP-iota, CG34345, Svil, Eh, CG6023, Wdr62, nxf4, CG9030, CG13912, CG10600, CG4174, CG13380, Eaf, Tis11, Orc2, Kots, CG31637, nrv2, CG17065, CG43693, RhoU, Naxe,
Pits, sba, CG31141, CG43886, CG13430, BORCS7, raskol, CG8173, mthl14, E(bx), Tsp96F, SppL, Dim1, CG13917, Myo31DF, CG6094, CG18011, CG13689, fl(2)d, CG13339, Mat1, mtd, CG3358, Taf1, CG32485,
inc, CG14795, CG9344, Smyd4-4, SkpB, Mpc1, CG42613, CG8306, mtSSB, cnc, dhd, TrxT, CG4198, cass, tank, CG12194, CG11398, unc, CG15445, PRAS40, p23, CG9801, Nasp, yrt, CG8675,
Plp, Sirup, CG7227, Vha14-1, CG30091, dod, CG33465, Zmynd8, CG42680, nod, Etf-QO, tko, CG10011, CG4853, CG6923, CG43062, RpS10a, CG34033, CG1648, Tim17b1, CG17816, ArgRS-m, Lnk, PolrMT, Rca1,
CG14339, Sin3A, Amph, mnb, CG6788, CG9175, CG3638, Uba1, Secp43, ND-B8, mew, CG15742, bgcn, CG14414, Alg9, jagn, CG9933, Naa40, Kul, CG32196, CG18731, Set2, CG1998, zpg, Rexo5,
GstS1, Meltrin, CG3609, CG15390, eag, EDTP, Gnf1, Diap1, Tak1, raw, bel, fal, lobo, DPCoAC, CG5180, RpL17, TTLL4A, ND-15, CG10232, CG31909, Axs, c(3)G, Tfb5, CG31917, Acyp2,
agt, CG9988, CG13096, apt, CG30184, twit, Reg-2, gudu, CG5149, Spn28Db, CG12236, eIF4G2, CG33111, Claspin, Pex19, CG15025, Atxn7, Spec2, RpL13A, Dph4, bun, Tgi, Fkbp59, CG12617, Fib,
CG3085, bam, CG8677, Atg18b, Nrg, CG31816, Socs16D, Mbs, Obp18a, Orc4, CG12849, cyst, Sgs3, Pi3K68D, lectin-22C, Su(dx), cpo, CG3009, DUBAI, CG14903, CG11125, phtf, prd1, HisCl1, nuf,
fwd, CG3662, jp, Rad51D, CG8046, Pvr, mTTF, Gem2, CG3764, pdgy, CG42662, porin, SmydA-3, UbcE2H, Ufc1, CG8389, drongo, Asator, Acsl, CG6761, CG16711, CG31928, mIF2, toc, CG1607,
Rsbp15, CG4860, klar, Act42A, SNF4Agamma, dpr2, QIL1, CG43658, TM4SF, CG6479, RpL41, NaCP60E, CG9171, Zip99C, CG34133, MFS18, Reck, Oatp30B, Ets96B, CG5805, CG4390, CG9875, CG3500, ome, CG43121,
for, RpS29, CG32814, CG3021, CG11638, Nf-YB, CG10462, TfIIA-S, Pli, Abp1, TfIIEalpha, mdy, CG11964, CG33272, Ubc6, SelT, Mcm7, CG6602, betaCOP, egg, Unc-76, Lcp9, CG3594, CG16903, ninaB,
f-cup, c12.2, c12.1, trbd, dmt, pkaap, crp, mRpS30, Paf-AHalpha, CG32107, Tps1, Rab6, Phae1, Pino, CG43844, Actn3, CG3808, tant, Jon65Ai, Fas1, Ccdc114, CG16964, RpS15Aa, CG15747, sli,
hbs, RpL3, CG6693, speck, Pep, Fer3, AGO2, Cyp6a16, mh, CG6324, Septin4, CG4678, CG10177, PCNA2, CG10366, CG42404, Amt, frtz, Echs1, cyr, CG2116, stl, CycB, CG7987, CG44094,
CG34054, roq, CG17746, CG11608, mys, fs(1)h, scramb1, CG6040, Dis3, Rrp5, cnn, Golgin97, Tmem18, ASPP, CG13088, Gbeta76C, CG8765, Egm, CG10433, Aps, CG31021, CG2246, CG5026, spg, Apc,
Kdm5, Tsp26A, CG4896, polo, CG7707, Afg3l2, ThrRS, Patsas, Tpr2, SCaMC, Creld, FucT6, p47, CG18508, CG11983, rumi, Usp12-46, CG7029, CG3556, r-l, dmrt93B, CG1371, AMPdeam, fax, Serinc,
Cbl, pita, flw, Psf3, Pde9, Jasper, CG15528, Mur11Da, Syn2, heph, CG7509, CG2003, ND-B14.5B, Agpat4, CG4238, CG6592, Ric, Asph, Pxt, CG15517, CG5758, Teh1, Egfr, CG30289, ey,
CG33177, CG32812, CG4627, AQP, Diedel, CG2310, Rabex-5, Paip2, Crtc, Nepl8, CG11263, CG42353, unk, modSP, Dyb, snRNP-U1-C, gukh, lectin-28C, alphaTub84B, Tailor, Tbc1d15-17, CG11617, RFeSP, Spt-I, GLaz,
Npc2b, BORCS6, ea, CG6236, HisRS, CG6470, Bx, CG42268, Pde11, CG15531, dre4, CG5510, CG3548, ATPsynF, tinc, Alg1, MTF-1, CG34458, CG18081, CycA, spirit, Mvl, CG12065, Upf2, CG1571,
brv3, Pi4KIIIalpha, Eglp4, Vm32E, CG9380, CG32280, Asciz, Coq2, Ehbp1, stx, ras, CG8635, mEFTs, Dhc36C, CG11788, CG10444, Rpp20, COX6B, CG33932, CG18809, sowah, Vps28, stc, mia, sktl,
g, CG3078, ppk8, DIP-alpha, Prosap, CG13893, Sik3, CG42855, CG9628, RpS17, Khc-73, nanos, CG11779, Np, CG2082, Exn, hppy, mus301, Setx, Osi8, eIF2Bepsilon, Ocrl, CG33557, Dna2, Ge-1,
Sos, CG16888, beta-PheRS, Pglym78, CG32195, CG11882, e(y)3, Rcd-1, Hr39, eIF2A, CG31626, CG31689, Spt20, Caf1-180, Sur-8, Cerk, ScsbetaA, Ste12DOR, CG17249, Bro, CG3040, mge, Fuca, CG11714, rtv,
Dlic, AdipoR, Zip89B, Sgt1, nan, sima, Eip75B, CG11815, acs, CG6282, CG5989, hebe, Doa, CG33203, CG1663, Vamp7, Sting, mib1, Cyp1, tok, IntS14, CG5080, CG13630, P5CDh1, CG14563,
Nipsnap, arr, CG8927, CG13707, bbc, Nelf-A, CG3337, wls, Nhe3, Adck5, vig, Nct, CG7006, wcy, CG4949, nrv3, pk, PDZ-GEF, rdgBbeta, CG33502, CG32857, CG32500, ZnT77C, ND-39, Gp150,
yps, Gdap2, nolo, Ppt2, Sec61gamma, CG12237, Sec22, CG13358, glu, ChLD3, CG3407, PpV, ari-1, Larp4B, Eaf6, CG43072, pigs, eIF3f1, CG34279, Irk3, PAN3, CG32486, Lrch, CLIP-190, Ctr1B,
Khc, CG33017, U2A, CG7785, osa, Ubr1, Tpi, CG42806, mthl10, CG43191, CG33777, 128up, Mco4, Srx, Mvd, CG12702, l(3)mbt, CG5934, Polr2F, Pldn, CysRS, CG30094, CG14135, RpS7, Anp,
spidey, l(2)09851, dpr14, Nnk, RpL37-1, RpL37A, CG32409, hpo, dmpd, CG7126, CG5767, CG34005, Polr1E, CG15120, sina, Tep3, Tep2, CG8516, CG30020, kek4, RpL15, Arp2, Shmt, CG3726, ppk29, eEF5,
RpS4, Argk2, gol, cic, Fancm, jar, cact, PPP4R2r, CG4278, CG2887, Nacalpha, CG7824, xmas, baz, CG32679, CG17841, form3, CG3505, RpS5b, atms, crm, Ogdh, hiw, NFAT, ND-B18,
CG30428, CG14635, Karybeta3, CG11030, Abd-B, Top1, Drp1, hdm, Ykt6, Cks30A, pigeon, gammaTub37C, eIF3k, CG10254, lin, Pgi, CG31229, CG8611, alpha-Man-IIa, Task7, EMC2B, Chchd3, CG18278, CG42271, Syx1A,
mRpL47, Vti1b, Vha100-2, Kdm3, CG8176, Dph2, CG14860, Drat, Cyt-b5, CG45154, CG15279, NHP2, CG11444, rgr, Lnpk, Spn, CG14321, Capr, CG43229, Oseg5, NAT1, ftz-f1, Jra, RpL26, CG3902,
OstDelta, CG14488, Cad87A, CG31211, NijB, Girdin, MnM, crb, Trf4-1, CG5715, CG12112, srw, CG1316, CG11583, Pgant1, pic, Syt14, Rho1, CG9795, CG8414, CG8159, CG7966, tty, mRpS16
